CDCA7 (Homo sapiens): relations recorded in MSigDB transcription factor motif sets

CDCA7 has its expression controlled by CUX1; E2F1; E2F4; GFI1; POU2F1; RB1; SOX9; SP1; TFDP1; TFDP2.